Set: NFATC3
Species: Homo sapiens
Database: Harmonizome dataset JASPAR Predicted Human Transcription Factor Targets 2025
Description: nuclear factor of activated T-cells, cytoplasmic, calcineurin-dependent 3. The product of this gene is a member of the nuclear factors of activated T cells DNA-binding transcription complex. This complex consists of at least two components: a preexisting cytosolic component that translocates to the nucleus upon T cell receptor (TCR) stimulation and an inducible nuclear component. Other members of this family participate to form this complex also. The product of this gene plays a role in the regulation of gene expression in T cells and immature thymocytes. Several transcript variants encoding distinct isoforms have been identified for this gene. [provided by RefSeq, Nov 2010] (NCBI Entrez Gene Database, 4775)
Link: https://ncbi.nlm.nih.gov/gene/4775
Set type: transcription factor
Association: target gene-transcription factor associations predicted using known transcription factor binding site motifs
Measurement: association by computational motif search

Genes (2500):
H4C15 TUBGCP2 H3C7 STK24 SLC39A13-AS1 TFPI AZIN2 COL21A1 HLA-DQB2 MPZ KCNH8 CT45A8 FBXO25 NOD2 ZNF574 MTMR11 TMED7-TICAM2 TCEAL7 CACNA1A SLC23A1 PRKAA1 ALG10B KLHL3 WDFY1 CALN1
TMSB15C ENPP6 CCDC163 RRP15 NPRL2 ANKS4B COL3A1 TFAP2D CPE SLC39A14 ZRANB2 ATAT1 TRMT6 PLEKHO1 B9D2 SPATA17 ZNF212 NDUFA2 RPL29 INO80D XPC ARMC3 MRGPRF RBM15 EBF1
SOCS4 SIRT4 ZNF256 H2AC4 SENP7 ASF1B TLR2 FXYD6-FXYD2 SND1 SYNPO RPP25L PAPPA CPNE1 MMACHC GIMAP1-GIMAP5 ELOVL7 PHLPP1 TACR1 KANK1 MED27 CD1E VWA2 CALB1 KRTAP13-2 NRAS
CNIH1 CLASP1 SRSF5 ISY1-RAB43 MYF5 TARS1 ASDURF TBC1D19 IER5 OR51G2 KDSR RSL24D1 DYNC1I2 NFYA TIGAR SPPL2A POLRMT STAT1 FBL LIN7C CDH13 KRTAP9-3 RPP30 GNG11 BBIP1
DOK1 FAF2 RPL11 TAS2R20 HDAC2 ACKR4 PPT2 OR4K1 OR5K4 PTPRQ DTX3 XKR3 CFAP300 CHST4 IL25 EHF DMTF1 GNPDA1 PLPPR2 FUT8 PRR20E ZC3H4 RNF103-CHMP3 GDNF LRRTM1
TXN2 EXOSC4 C4BPA POLR1B ETV7 CPAMD8 ZNF521 CILK1 TBC1D3I LOC102724023 H3C13 S100A13 POU4F1 NELFE ARHGEF1 PBRM1 DCAF1 BTG2 MRPL13 ZFP14 PXMP2 FAM53A SGPP2 SLC6A1 H2BC4
PECR CDH24 RORA GPR101 RALYL SINHCAF FCRLB LSM3 LRRC1 CYSLTR2 SARNP NLRP10 MARK2 UBA6 ITGB8 ENOX2 VGF FBXO38 G2E3 REXO2 ZMYND8 EIF5AL1 KRTAP5-2 MINDY1 PRUNE1
RELA SMIM10L2B CRLF2 ZNF384 TBX3 SKIC2 ARL15 ZNF827 PPP6R2 SENP8 GIMAP1 DOK5 PABIR2 PARD3 RAD21 HMGB1 IDNK CC2D1B UBE2L5 FERMT2 ZNF35 ZNF605 CHFR JPT1 BRIP1
CT45A10 STPG4 DNAAF6 PGAP1 RBM8A DNAL1 CT45A7 POTEB3 IGIP RASSF3 SLC19A1 POLR2K CACNA2D1 MRPL44 WDR5B CFAP251 CFH PTPN14 OR2T35 CDC42EP3 PCDHA13 RMDN2 P2RY14 RSPH10B2 ZNF292
AHSP SYMPK TCEAL6 DCUN1D4 GNAI2 SH3D19 TRPC1 SPATS1 GNA14 ASB15 RIPK2 BUB3 ZP2 TP53 GPRIN1 PCDHB3 ENPP7 FOXL1 ARFGAP3 BBS10 EOGT MSANTD3 ZNF772 HTR3E SCYGR4
TAF11L14 SLC38A2 MXRA8 EEF1G DUS1L DNAAF3 SRP19 PEX12 CBX8 PIK3R2 MMAB TEX19 EBLN1 ZNF541 RBAK-RBAKDN KRTAP5-11 SULF2 SNRNP48 WDR25 MINK1 SLC28A3 CXCL2 NDUFA5 OR4F17 LURAP1L
KHDRBS1 POLR2M UBXN4 MYH15 SLC41A3 FMO4 LTB4R2 NFIA RTL9 CRIPTO3 ELP3 MPHOSPH10 SNX30 DSPP TMC1 SLC16A4 MCEE PIGW GSPT2 CMKLR1 OR52K2 BCL11B OR11L1 PRSS58 TANK
GIMAP7 SNW1 SLC9A7 UQCC4 LPXN COMMD4 AK7 NPC2 COPS3 NFATC2 PCDH10 BTN2A2 ZKSCAN1 DEFB115 GABPB1 PIF1 DDX56 ANKH SRP14 MPEG1 SRSF4 UCK2 ZCWPW2 TMCO1 GJD3
CENPVL1 ACOT13 TDP2 SEC14L2 NUP88 KRTAP9-8 POLH IL17F PNKP SNRPA OR6K2 WBP1L GRAMD1B MTUS2 KCNK2 PCDHGB5 STARD6 CIBAR1 CSNK2A2IP ENO3 CCDC152 MCRS1 NFXL1 CSNK2A2 LDLRAP1
TANC1 FAM3B TMEM196 PRPF40B KAT14 SMIM29 H2BW1 TBC1D14 PPAN-P2RY11 PCDHGB4 INTS4 TGFBR1 ZNF791 HAUS4 LDHD TRIM69 MLIP RRH KCNT2 SHOC2 TUBB NCR3LG1 KRT16 LPAR3 ARHGEF6
ARMCX4 PARP4 GALNT15 OR52I2 ZNF484 ANKRD42 FAM110A OR1L1 GUCY2F TNIP3 EPS8L2 COLEC12 NOTO P2RY6 TMEM106A KNOP1 ACOD1 SLC17A8 ZCCHC17 CDH19 EMX1 HSD17B12 SECISBP2L OR51V1 TRIM26
ARMCX5 USP30 TRPM3 SLC25A21 ORMDL2 ANG DEFB105A DAAM2 RGPD1 STRADA ROBO1 PTMS RNASE4 PTP4A2 OR13H1 OR51M1 MYPN STIMATE RIGI LDAF1 MSANTD5 STIMATE-MUSTN1 FKBP1C OR4L1 LGALS12
MRPS9 CLEC4M MMP7 ASCL4 KRTAP10-11 BUB1B-PAK6 PRKD2 RAP1B CDC27 EDEM2 USF1 NIFK PTGS2 PAX3 SLC35E2B SCML4 NOX3 PF4 SATL1 NDUFA12 GOLT1A WDR45B DGKI GPANK1 FABP7
ZNF711 MRPL54 FOXA3 SLC6A5 ZCCHC3 CATSPER4 CYYR1 PDPK1 PCDHGC3 FOXC2 DRC8 U2AF1L4 GNPAT DCAKD CCNH CLHC1 RNF141 KRTAP9-4 ZNF404 PKN1 ZNF239 TIRAP CYP2E1 ANOS1 PCDHB11
TRIM37 TGDS SMIM26 FSAF1 RMP64 TSPAN32 FAM90A23 FAM90A7 FAM90A12 FAM90A11 FAM90A24 FAM90A22 CUL7 ANTXR1 TGFB1 TOPBP1 NBPF20 TRIM8 SFSWAP CERS6 PCED1A MYL12A ADAM29 SOX30 IRF8
SNX25 NBPF15 NBPF10 ATRX NKTR WASF1 HSPA8 RASA4 RASA4B NR1D2 BHLHA15 SPATA13 DCD LAIR2 SERPINB10 FOXO4 PM20D1 TXNDC16 OSMR ZNF792 BNIP1 CYP3A7-CYP3A51P CFAP43 SLC25A2 HIP1R
BMPR1B LINC02893 HRURF AAGAB CNTLN CST1 AK8 ANXA7 GATM POLL AFG2B EMC7 ANKRD46 FTSJ1 SPACA7 PGBD4 MUC22 LSM2 NUP54 ECT2 ARID3C DPF1 OSCP1 ARHGAP18 H3-3B
H2AB1 H2AB2 GHITM MUCL1 GULP1 SULT1C4 OTX1 DPPA5 CASP1 NTRK1 TOP3A GPR87 HNRNPCL4 L3MBTL2 CNIH2 SEC63 RETREG3 PLAAT5 SCYGR2 SERPINB3 SERPINB4 PGPEP1 NPBWR1 PXDNL PHKA2
KNL1 GNS CMPK2 NUP62CL AP3S1 PJA2 GOSR1 SERTAD4 TBC1D30 ADAP2 THRA PCP4 ELOF1 SCFD2 BRD9 ATL3 R3HDM4 TCEAL5 PARD6B GMFB EIF4G3 USP25 RAB43 TRIP13 RBL1
LMAN1 RNASEH1 TEX26 TCF7L1 CHMP1A SPATA33 CCNI DYRK2 WSB2 C1QTNF6 ZFP1 HOXC11 CRKL EGR3 ANKRD66 PIK3R4 ABCA6 MAGED4 GPR137C ADAMTS5 MCM10 SUMO2 ACP2 GPSM2 MINAR1
ODAD2 GLYATL1B SYT4 AHCTF1 FAM90A1 DIPK1A CENPS-CORT LINC02610 GALNTL6 RIPK1 IDH3B RPS6KA2 FAM240A CYB561D2 TTR OR1J4 CHST10 CTTNBP2NL OLFML1 MRPL48 TMEM181 SPHK1 OR6A2 GNL3 USP20
P2RY8 PRRG4 OBI1 CFAP73 GPATCH2 EOMES MBTD1 POF1B MAGEC1 PSD4 STK31 STK38 KRTAP22-2 PPP1CB OR2T5 CALHM5 INTS10 EPHA3 CSNK1G2 ACTR1B DIDO1 E2F2 ARFIP1 ARMC12 HSPA6
DLGAP2 RGS1 OR5B2 PRH2 PRSS37 BBOX1 IFRD1 PHF8 SH2D4A UBE3D RNLS EFCAB8 TM2D3 PCDHGB6 BMX ARMCX2 ZC3H8 SPTLC3 CELSR2 MSH4 KRTAP9-7 TRAF1 RAMP2 FBN2 REPIN1
CD68 OR4C15 BRMS1L SARDH CXCL3 MTERF1 CCL8 TTC39C GPR156 RYBP KLRK1 COL4A2 OR5P3 CFHR3 CETN1 MEP1B SSC4D RTCB LYRM7 HPR NPHP1 GAS1 PYROXD1 SMC6 CNGA1
ARMC9 FOXN4 NBDY FBXW10B POU2AF2 ACP7 LCE7A TOP6BL SEZ6L LPCAT3 SLC36A2 NUP107 AOC2 SERPINB7 DAW1 CDH17 KCNN2 DDI2 IL20RB CSTA KRTAP24-1 UGT3A2 OR4D10 GEMIN4 VIPR1
KRTAP13-3 ST8SIA1 FGF7 DNAH2 HLA-DPA1 GALR1 GPATCH3 KCNMB3 GFOD2 PDZD9 PCDHB5 SCG2 IL1RAPL2 TMEM233 COG2 VSIG1 BMP10 GSK3B MASTL MMGT1 ACSL4 MINDY3 MAP10 KLHDC1 HNRNPA3
KCMF1 AHI1 FAHD2B DNPEP F2RL2 PRKDC EFCAB5 PIK3IP1 FOXP1 SLC25A52 WDHD1 KANK4 SH2D3A DDX39B ST18 TBXAS1 HOXD12 KRTAP9-1 OR10AC1 ZC2HC1C METTL13 WAC PGGT1B CCDC33 CACNA1E
MCM4 STRIP2 SNRPA1 CASP4 WTIP SLC5A6 ZMAT3 RAB41 CD48 RPL39L COG3 TCF23 CLSTN1 CYP4V2 PSMC3IP PPM1K IMPG2 LINGO2 VCAN HIKESHI SLC66A3 PLD2 CD200R1 CLSPN EFHC1
MFN1 CLCNKA UBR7 SLCO6A1 ARPP21 ATF4 ASB18 NEXN KCNAB1 TUBB2B BCKDHB ARHGAP19 ZNF729 SF3B4 MYH8 GM2A GON7 TLNRD1 OR8U3 FBXO45 HELZ UTP14A TAC1 FJX1 CHRFAM7A
COL12A1 MDN1 EIF2S2 CCDC82 EMC8 APPBP2 CENPF ARHGEF26 NMNAT2 MAGED2 ZNF610 USP54 CYLD CSMD2 SLC25A40 BHLHE22 JRKL TRIM16 MTBP LNP1 MMS22L PSME3 GPR88 TNPO3 COL24A1
BRIX1 TOMM70 DDX59-AS1 GPS2 FADD CHI3L2 ANXA5 COX15 RXFP3 DEPDC1B ZCCHC13 ZFP3 STK39 POLR1G HSFX2 PCSK5 WIF1 KCTD17 SOS1 SLC38A1 ATP10A TNFRSF21 POLR3C SLC6A14 MKRN3
TLL1 MCM8 RNF115 NUFIP1 ALAS2 PTPRZ1 GNG3 ECM2 WDFY2 PRAME CDH8 AOC3 CGGBP1 TRAPPC2L IL36RN CYP7B1 VPS37A ADAM28 SSX5 IL32 ZNF391 ACAP2 COPB1 MICU1 ERAP2
ATAD3A GPA33 LVRN OR5AN1 JCHAIN ZNF155 SLC35B1 OR1D2 KIF2C PDE4DIP CPSF6 HEPACAM2 HAPLN4 DEFB121 HAS2 SGK3 SSTR2 TUBB8 CEP152 ATP8A1 GSX2 HMGCL CARD18 CUL4A EQTN
FMNL3 TIMM22 AKAP6 FRMD6 GPALPP1 PCDHA3 PCDHB10 PANX3 IDH3A SMARCA2 POMZP3 TMA16 ING3 CNOT2 MYT1 ARMS2 S100B THG1L CMAS IL7R LAMA4 OR5M3 PAPOLA MASP2 SLC1A1
KRT86 OR51E1 LDB2 VN1R4 RIPOR2 PALS1 CCDC190 CHST6 GCNT7 PSMB6 CHMP4B SRRD OPALIN MEIS1 SLC35F3 ORM1 ORM2 LEUTX SCN1A HNRNPA0 MYO15B DOCK1 AQP11 RIPPLY1 COL1A2
KIAA1217 CCDC181 ERCC4 ARPP19 SH3BGRL HOXD8 ZBTB8A QNG1 AQP8 SPIRE2 ACBD3 AS3MT EPYC SPAG11B OR9Q1 HLA-E UBD NCAPG ADRA1B CBR1 KRTAP9-9 LPA DPY30 MARVELD1 LPGAT1
CDK19 HLA-DRB3 STOML2 S100A9 HMGN3 DAB2IP AOX1 RPS6KA6 KIF20B OR13D1 OOEP GUF1 NOL3 FAM156B OR10A4 GRXCR2 ADIPOQ PPARG VWA5B2 ZNF19 ZACN TMPRSS11F MDP1 DDX43 BID
PRPS1L1 FCGR2C UNK OR2A12 ADGRG1 ZNF775 CHTOP PPM1L GDF6 ASIC3 GATA4 CYP4F3 LMNTD1 OR6C68 HPS4 H2BC1 GRK3 SKIC8 MARCHF11 NUDT4B SCYGR10 CRTAM GALNTL5 SLC4A3 CDH18
GHR NPEPPS AREG DDX23 CSE1L BOLA2B SPATA31A3 ZFYVE9 LIPK AWAT2 LTA PRPF38B NNAT PCNX4 CLTRN ALKBH1 DCAF12 MMADHC STK36 SLIRP PNPT1 RNF25 SDR39U1 H1-6 H2AC19
COXFA4L2 ZFP91 ZNF101 SAXO1 RRAGA ZNF121 PEDS1 SIDT2 KLHL15 AGMO TYMS SVOPL AGER LRRC7 TEX12 PTGR1 CHSY3 JAK1 RABIF RAD51AP1 TRAPPC10 EPB41L4A MAN2A2 RFX3 EREG
TSPAN10 PMEPA1 IL1RAP TIMM10B PFN1 GTF2A1 IGF2BP1 ICAM1 NRG4 UEVLD FARS2 SECISBP2 DDX53 MB21D2 LUZP4 GRPEL1 ZFYVE26 ZNF691 KLKB1 BET1 PTGER4 ARHGEF10 DRAM2 ASB10 FOLR2
PSMC3 CCNB3 OR5K3 TP53RK CYB5R5 LYRM4 ELAC1 ISCA2 WDR35 LRP1B THOC2 MNMIP1 KCNQ4 HOXC10 DIP2B BEND5 HAT1 SELE TMEM266 MISFA PPP1R13L LHX4 UNCX TIGD2 APOE
MIA3 PRNP FZD1 TMIGD2 PARL ALDH6A1 SLITRK3 SLC22A5 SPINT1 PSTK CDK16 C1D METTL2B OXTR TNFAIP6 DRAM1 CFAP20 OSBPL3 HMSD APLF IRAK4 ZDHHC6 NYAP1 BCL2L2-PABPN1 PTMA
SRSF2 SPATA31D4 SPATA31D3 PIGBOS1 DDTL GPR137 OR7D2 TAF1C KAT6B FAM13A PLPPR4 TBXT ARB2A RSRC2 NKX6-3 RHPN1 LMNB1 CD36 UTRN JDP2 RSU1 QARS1 BLTP1 PEX5L SPATA1
HSPA1B UHRF2 APPL2 ZBED3 POLE NLRP4 SUGP1 IL23A TNFSF9 INTS6 SP4 FN1 PLK5 NXT1 SCAF1 DOCK6 TTL UBAP2 APMAP SPAG7 STRN3 GBGT1 RTTN NACC1 TTC28
RIBC2 SPHKAP PCBP4 BPIFB3 GPR19 NCEH1 OR2G2 PTCD1 SMC1B ZGRF1 REPS1 ISG20L2 HEATR1 IWS1 ATP5MF RUBCN ATP5MF-PTCD1 ITGB2 CNKSR1 UTP3 ZKSCAN2 ELMO3 ITGA9 NLRP14 GLIPR2
SLN SDCCAG8 TTC21B KDM2B EGR2 GLG1 ENTPD5 TMEM208 OLFML3 DQX1 HCRT PSMD7 ATP2C1 KCNA6 LDLR CCDC157 ALAS1 NEK2 HS3ST4 B4GALT3 TCF21 OR4D11 TSACC POTEG POTEB
NPAS3 OR10G4 HTR4 GABRG1 TPO KRTAP12-3 RNASE9 REM2 PRDM14 LEMD3 NAPG TRIM77 NPRL3 TM4SF1 FOXA1 DDX42 CD1C PEMT PLEKHG4B SOX4 NR1H3 FA2H RNF14 LGALS7B LRIT1
MNAT1 TMEM41A XAGE2 HIVEP1 MOCOS RBMS1 ZNF687 OSTN ZNF705G VN1R2 GRAMD1A ZNF76 SFTPA2 BBOF1 SPACA9 BNIP5 CMKLR2 ZNG1C TMEM276-ZFTRAF1 UFSP2 STH TIAL1 ENO4 SPTA1 LSM8
MTX1 GADD45B CHRNA5 ZNF844 TRIM6-TRIM34 CCDC25 NMRAL1 CPSF4L ULK1 PSMD4 PSMD1 FYCO1 CALCRL AKR1B15 CSNK1A1 NEK3 TBPL1 ZMYND15 TRIM23 PLGLB2 DCAF8L2 MMP1 SNRNP40 SPACA5B FCAR
GLMN USH2A HEPHL1 SPINK13 CPB2 UBE2W HAUS5 MYOM3 KDM6B XCL1 RNF41 GJA10 RNF167 RRAD DOLPP1 MAP7D3 SOX14 THAP5 TXNDC9 NUAK2 CAMK1 RETSAT PIGT OR6T1 ZNF99
RLBP1 ZNF436 GABRB2 SLC25A15 SLC25A11 INO80C OST4 TAB3 OR2A14 ICE2 SLAMF7 AP3B2 PNPLA8 PTK2B LSM12 GATA6 TRIM49C DGCR6L C1QTNF9B GOLGA6L10 ST6GALNAC1 C3AR1 FDX2 BORCS8 LRMDA
PLPP5 CFAP96 STRIT1 TMEM278 LGALS9C LOXHD1 CFAP126 CYTH4 ZNF490 FBXO48 RSPRY1 IL13RA1 SMOX CECR2 PTPN1 KCNK13 MSRB3 ZNF567 RTP2 CLVS2 WRAP53 COLQ HYDIN ENSA FBXW8
SNRNP27 ARHGEF19 EIF2B5 GAPDHS PDZK1IP1 SLC9A4 CSAG2 PRPF38A RTL1 CYP21A2 BORCS7 PSME3IP1 OTULINL MEIOSIN GSDMC PPP3CA ZFAND6 PNKD PROCA1 OR2Z1 KBTBD11 FGFRL1 MIX23 CAVIN4 KCNA4
CD27 CHCHD5 RICTOR NUP153 TPGS1 EVX2 GLYATL1 ACOX1 FBXO39 FAM47C CROCC2 UBR4 NUDT21 R3HDM2 RMI1 ERP44 PCDH7 SPRR1A NXT2 MLEC NCBP1 ARHGAP32 ATP9B LNX2 SYDE1
ADAMTS4 GTF2IRD2B HNF4G E2F6 CHORDC1 PTPRB MSX1 RFWD3 HNF1B TEX261 CWF19L1 TSTD2 ZNF79 NFYC TMPPE ANKRD53 TEFM NADSYN1 SALL4 ZNF57 GLB1 NEK9 AK4 DNAJB4 ETF1
CDC23 ZNF397 SLC25A27 MS4A12 NRSN1 FEM1C SPATA6L ZAP70 CHD7 MMP28 SLC26A11 FANCD2 AIFM2 HADHA OSR2 ZEB2 PRICKLE4 DNM2 BLMH IL12RB1 NPNT ECI2 SNCA ZNF253 SLC12A8
DHCR7 SHLD2 CLEC20A USP9X CRNKL1 SNCAIP MAP3K3 ZNF34 DERL3 SGTA CDC40 RNF215 SLC12A2 SUPT20HL2 YJU2 OR52N5 HERC4 COPS6 CNOT4 SSR1 NEGR1 CAMTA1 OAZ2 SERPINB11 OR56A1
OXNAD1 LACTB EPN2 LRIG1 GRIK5 PPP6R3 LANCL3 IRX5 TET2 RHOC OGFOD1 ZNF879 FBXL15 DUSP16 ZNF502 CD99 PRKAG3 GTF3C3 SERTAD2 C1QTNF5 SAA2 DNAL4 HSD11B1L IQCF3 EPRS1
CFAP298 H1-0 CSTPP1 DNAAF9 RTL4 CFAP298-TCP10L LINC02762 STOM LYPD8 HLA-DOA PKIA CCDC180 CSNK1G3 TOB2 CAV1 MAGEA11 FEZF2 CLK3 AK2 SLITRK2 MT1A FSTL1 ZNF395 SLIT3 ELMOD2
ATP2A3 PRDM11 MS4A4E ZNF507 RENBP TRPS1 RFXAP SWT1 DDX49 CCDC81 GUSB PPM1H ARMCX5-GPRASP2 BCAN ALX4 MAN2C1 OR10H5 ZNF727 RTL5 LY6L GOLGA8M IL27 INMT IDI2 YWHAE
MRPS10 SPRN VSIG10L TCN1 ARL17B PEX16 OR4K5 TRPC6 PLCG1 LCLAT1 CHRNG DNAJC5 PNPLA6 LIFR CEBPZOS ATP5MC2 TSNAX-DT KLK6 RPL36A-HNRNPH2 RAB2B LILRB1 BTK RPL36A CATSPER1 TOX4
JADE3 ZBED1 DHRSX ASPHD2 CALM1 PCSK9 SP140L OR2C3 HLA-B QPCT LRAT DCK PLCD4 CCL4L2 FCRL1 TAAR6 TAAR9 HLA-DOB CCDC106 FGFR1OP2 IL15 CDYL SNX31 TCP11X1 KXD1
MXI1 OR9A4 SPANXN4 ARL4A RAD51AP2 UBAP1L PREX2 BDH1 RREB1 APOD HMOX2 CHRM2 LDLRAD4 GPR141 CD84 SLCO1C1 HEPACAM CEACAM21 IL17D JAM3 NAGLU UTP18 ZFX KRTAP13-4 KRTAP20-1
NDUFB9 RTP1 MPP2 TUFT1 LRRC66 MSANTD3-TMEFF1 F9 USP51 OR13C8 SENP5 KRTAP4-11 OR12D2 MYOM1 ORAI3 NNT KCNJ2 REPS2 OSBPL2 CCL4 LASP1 HYAL4 CD1B IGFL2 SEMA6A AGTR2
CD4 CD5 TAS2R4 LIPJ PCDHA9 RPS18 TNFSF13B EDAR OR4F3 OAT CREB3L3 OR2L8 GPR132 COX8C METTL1 GPM6A HTR3B OR2F2 ZNF705A FASTKD3 TNIK GCG TMPRSS7 RLIM RBL2
KCNQ5 MYH1 ARID1B INTS13 FAM240B TRMT9B CD8B2 SMIM30 SPICP3 FAM237A RLF UBXN10 TNKS2 DCPS ARL6 FAM209B SLX4IP POLR3H ZNF548 DNAJC19 DKC1 VANGL1 AGR3 AGO3 MAPK12
SLC7A2 NAPRT SHISA3 GRM7 COL2A1 KANSL1 SCN8A HSPBAP1 IFT122 IKZF2 IFT80 RASSF2 MPL MSI2 LMLN RLN2 POLR3GL TMEM216 ZNF552 CA3 ANKRD34A EBNA1BP2 SEPSECS TRAM2 APEX1
ZBTB46 PDLIM3 ASPDH NAB1 CDH4 FNBP4 KIRREL3 JOSD2 MBL2 BCAP29 TMEM9B GIGYF2 OR7C2 TEK DPP10 EID1 TBX4 PIWIL2 SH2B3 YTHDF3 PHLDB1 OR1C1 HUS1 SH2D2A ZNF529
NFASC USP7 JCAD HASPIN MARCHF3 DRC9 ANAPC2 FANCL TSPYL6 RIPPLY3 DCTN2 VWA8 KDM4D TIGD4 PAWR CUEDC1 SRRM5 SEC22C IPO8 R3HCC1L CGN TMEM184C ZBTB33 GPR137B CCL5
LUC7L2 MATR3 OR11H7 OR1F1 TINF2 ZBTB16 PIK3CA RNF40 SSNA1 ZNF358 NCDN ITGA6 SIDT1 RAD9B OR1S2 FCER1G SYT1 PCSK1 MKRN2OS TMC5 GPR143 ZNF415 WDR17 KRTAP10-7 TRPT1
STARD3NL HOXA6 TRABD2A PHF20 TAGAP NT5C1A NR5A2 ZNF512 B4GALNT3 AGAP1 YWHAQ KBTBD3 ABCB6 GADD45A ARHGEF37 CALR3 SERPINI2 DMRTA1 EMILIN3 SCARF1 TRMU SEC14L1 MS4A7 ZNF148 CCL13
CREB3L2 ZNF423 GARNL3 SERP2 DRD2 KIF3B SEL1L FIBIN SGPL1 NREP IL33R SSR4 OXA1L CKAP2 FASN SPINK9 BUD13 POLR3K GLT1D1 DEFB4A CAMK2D VPS29 AMOTL2 CXCR5 MAT2B
CASP12 TNN RGS16 ZNF709 MRLN RFX5 PCTP VILL NAIF1 MANSC1 CCM2 ZNF813 SPTBN2 PCDHGB7 DUSP21 CABP5 SLC40A1 KRT14 PLA2G4A OR8H2 RASGEF1B CYP19A1 FOSB WDR74 ANKRD36
ANKRD36C ACKR1 FAM53C SP100 EPX STARD10 ETS1 FGF13 APOL3 PTPN4 CASR ADAM20 ADAM23 KRTAP8-1 NTNG2 ANGPTL7 BANF2 DNAH9 CKAP2L GCSAML KRTAP9-2 KRTAP9-6 RAB7B IFT57 GALNT8
SELENBP1 SLC25A25 ZFC3H1 PDE8A ZNF93 WFDC11 AMELX EN2 SGCG TECTA SLC38A4 IL18R1 ITIH4 MLF2 PRAMEF8 BCR NMS CHD4 PIKFYVE NOVA1 IL2RB FAM216B MMP25 AFF1 GNAS
SLC35B4 PDZK1 TRIM42 GCC2 KCNE2 HEPH RGPD4 NQO2 CCT6A MS4A14 SNRNP25 EEF1E1 OR12D1 FBLN5 VAMP4 GIMAP4 GIMAP2 CC2D2B CRCT1 TNFSF10 NPY5R NEU4 EIF5B TUBB6 COPRS
ESRRB MACF1 PRL PAX5 DCUN1D3 RAP2C CCDC141 AADACL3 CCL7 OR2AG2 TIAM2 ANKEF1 ADTRP LRRC14B CCNB1 PCDHGB3 CASP5 PNMA5 BLZF1 CILP TNNI1 ECSCR OR4K14 OR1A1 SLMAP
CYP2A13 CD200R1L OR4F15 IMPA2 HPCAL1 TVP23C-CDRT4 ADAMTS6 CCNB1IP1 OR11H4 PDE6B RELL1 LILRA6 CRTC3 ABCC6 RHOXF2B STK40 CCDC112 OR1Q1 CPPED1 SRPX2 SRI GZF1 TAOK2 NDUFS4 E2F3
IL36G POMC MAP1LC3A CCDC13 TEX101 OR6C3 AKR1D1 LRP10 AGK ERI2 CBLN2 OR52D1 LRIT3 CDK8 NSF ARHGEF33 RNF20 MTFR1L AASDHPPT MRPL30 NBPF6 PGA3 PGA4 PGA5 PTN
PHTF1 KIAA1614 TXNRD1 OR10C1 STAC3 SPC25 METAP1 RHNO1 CCDC66 HSPA12B LEKR1 FCAMR CYB5D1 BCO2 KCND1 OR8G1 SPATA21 TSPAN8 THBS1 SFT2D1 ASB9 ZNF559-ZNF177 WDR64 USP44 IGSF21
LPIN1 RIC1 HTRA1 CNNM2 TIA1 UBN1 PNLIPRP3 CC2D1A POMGNT1 PARVA ROPN1L PSPH GBP2 GBP6 DDC ACP3 PWWP3B TMEM94 ZNF724 MARCHF5 SEPTIN10 OR4M2B PGAP4 SELENOP EEF1AKMT3
H2AJ INTS15 HJV BRME1 FHIP1A CFAP141 UPK3BL1 DEUP1 H2BC14 MTNAP1 RPS21-DT MAP2K5-DT SPMIP1 KRABD5 KRTAP11-1 COBLL1 PLTP SPIN2A CLINT1 NAT8 ALG6 ROS1 PDP2 LZIC MSR1
ZNF142 SERPINA2 SCGB1D2 KRTCAP2 MAB21L3 OR10Z1 CLEC4E PGK2 TREH KLF1 NRK CTAGE1 STAMBPL1 EVA1A BTNL8 OR2M3 TCTN1 PHKB NIM1K KRT1 STAB2 KRT12 C5AR1 DDX5 LCE2A
CD83 SYTL5 CDC25C EIF3F SSX4 OR52I1 DEFB127 TMEM87A NOXRED1 METTL21C OR5AS1 DHX38 DCLRE1B TENM3 TENM2 ZNF260 RNF31 ATP1A4 CLCN3 RRP12 NMNAT1 NPIPA5 SHH GTPBP1 CLEC5A
TJP1 RGL4 TGFB2 VAMP3 TAS2R8 SH3BGRL2 CLEC11A BCS1L PDLIM7 OR4C3 FGL1 PGAM4 TMEM25 NR1H4 IFNA7 TMPRSS11B ZDHHC13 PRKAG2 LIPM CAPN11 ACHE RPS10 IRF6 CLIP4 AWAT1
GHRHR SLAMF6 SEMA3F C1QTNF9 TIMM10 CCR2 OR10K2 SCART1 CS PINLYP SPATA31C2 RPS10-NUDT3 MEGF10 IRAG2 MIDEAS H2AL3 SPRR5 FAM90A17 FAM90A16 FAM90A9 FAM90A8 FAM90A18 FAM90A3 CHST2 GTF2H2
NBR1 SAE1 CREB1 RNF139 BRCA1 TUB SH3BP5L MOCS3 RPS14 MORF4L2 POU2F1 CFAP119 PHOX2B GCNT1 OR1S1 ENO1 ANKS1A CASQ2 OTP FBF1 ACTN1 GFY MEAF6 N4BP2L1 SLC38A5
CHIC2 HOXA7 OTOP1 SYNPO2 RBM23 ABCB9 TEAD4 MAPKAPK2 NEDD8 TECPR2 NEDD8-MDP1 ERCC1 HIPK2 NIPAL1 SLC6A17 CALHM3 BPIFB1 CNKSR3 QDPR KIF9 CXCR1 SYNE2 OR5AU1 SYN3 STT3B
FAM8A1 BFAR CYP8B1 KIR2DS2 CCL22 MARCKS NACAD PHC3 DPEP3 DFFA KLHL27 JMJD4 HTR2A HCAR3 HCAR2 IFIH1 OMA1 PRRX2 PARN USP37 PDE5A PKM SVIL PTPN9 CCNO
GRWD1 GEMIN6 DBF4B CEP95 CDC14C DPH6 DCAF13 SNX14 NRG2 CT83 CD3D HOXB7 EIF2S3 MAP3K8 MARVELD2 CCDC83 FGF8 CABIN1 SPACA5 CHD9 ADH7 PPP1R7 CAMSAP2 DBF4 SERPINF1
PPP2R3C ZBED8L ZNF551 INA DNTTIP2 BIRC3 NT5C2 COA6 FRA10AC1 KIAA0408 MFAP1 NOL4 NOL6 NPSR1 LMO4 SKOR1 ATXN3 TGIF2LX SERPINE2 SSTR1 PPFIA1 PRODH2 THAP9 LACC1 FUCA2
DIXDC1 PLAGL1 ATP11A NIPSNAP3A CTR9 SLC26A5 CHRND CARD16 RNF214 MVP JOSD1 CAMKV SRSF7 PIGO OR2A25 ESPL1 PTEN TBP NKX2-2 RPS12 PTPRU SERTAD1 PRRG1 HMCN1 GAS6
CALCA MRPL1 SLPI PRSS16 IL9 DYM IVNS1ABP MOB3B PCBP1 TIMM13 PRR3 PHLDB2 KRTAP6-1 NGRN ARFIP2 PM20D2 METTL4 LTV1 KGD4 TAF13 TAF11 TAF1L CINP NDC80 KIF5C
AP1AR TAF9B SF3B5 STX16 FKBP4 CEP162 ALDOC BTBD8 PYM1 SPINDOC ELAPOR1 CNOT9 NAXD ADPRS NEMP1 CARNMT1 MARCHF7 FAAP100 ATP5MC3 EOLA1 TRAPPC14 PRR23E FMNL1-AS1 MBD3L2B SAXO3
